PC(20:5(5Z,8Z,11Z,14Z,17Z)/18:4(6Z,9Z,12Z,15Z))
Homo sapiens, Harmonizome dataset HMDB Metabolites of Enzymes

Link: http://www.hmdb.ca/metabolites/HMDB08503
Set type: metabolite
Association: protein-metabolite associations by manual literature curation
Measurement: association by literature curation

Genes (77):
- PLD3 (phospholipase D family member 3)
- LYPLA1 (lysophospholipase 1)
- PLA2G2E (phospholipase A2 group IIE)
- PLSCR3 (phospholipid scramblase 3)
- ATP10A (ATPase phospholipid transporting 10A (putative))
- ATP9A (ATPase phospholipid transporting 9A)
- LPCAT3 (lysophosphatidylcholine acyltransferase 3)
- LPCAT1 (lysophosphatidylcholine acyltransferase 1)
- PNPLA6 (patatin like domain 6, lysophospholipase)
- PLA2G6 (phospholipase A2 group VI)
- PITPNA (phosphatidylinositol transfer protein alpha)
- PITPNB (phosphatidylinositol transfer protein beta)
- PLA2G4C (phospholipase A2 group IVC)
- PEBP4 (phosphatidylethanolamine binding protein 4)
- ABCB4 (ATP binding cassette subfamily B member 4)
- SGMS2 (sphingomyelin synthase 2)
- ATP10D (ATPase phospholipid transporting 10D (putative))
- SCGB1A1 (secretoglobin family 1A member 1)
- PCYT1B (phosphate cytidylyltransferase 1B, choline)
- LYPLA2 (lysophospholipase 2)
- PLA2G2C (phospholipase A2 group IIC)
- PLA2G2A (phospholipase A2 group IIA)
- LCAT (lecithin-cholesterol acyltransferase)
- CEPT1 (choline/ethanolamine phosphotransferase 1)
- SGMS1 (sphingomyelin synthase 1)
- PLA2G4A (phospholipase A2 group IVA)
- PCTP (phosphatidylcholine transfer protein)
- PLCD3 (phospholipase C delta 3)
- PLD2 (phospholipase D2)
- ATP11A (ATPase phospholipid transporting 11A)
- PLSCR4 (phospholipid scramblase 4)
- PLA2G5 (phospholipase A2 group V)
- PLTP (phospholipid transfer protein)
- PTDSS1 (phosphatidylserine synthase 1)
- PEBP1 (phosphatidylethanolamine binding protein 1)
- ATP8B4 (ATPase phospholipid transporting 8B4 (putative))
- PLSCR2 (phospholipid scramblase 2)
- ATP8B1 (ATPase phospholipid transporting 8B1)
- ATP11C (ATPase phospholipid transporting 11C (ATP11C blood group))
- PLA2G2F (phospholipase A2 group IIF)
- ATP8A2 (ATPase phospholipid transporting 8A2)
- PLA2G4E (phospholipase A2 group IVE)
- PITPNM3 (PITPNM family member 3)
- PLB1 (phospholipase B1)
- PLA2G15 (phospholipase A2 group XV)
- APOA5 (apolipoprotein A5)
- PITPNM1 (phosphatidylinositol transfer protein membrane associated 1)
- CHPT1 (choline phosphotransferase 1)
- CLC (Charcot-Leyden crystal galectin)
- PLA2G2D (phospholipase A2 group IID)
- PLD6 (phospholipase D family member 6)
- PLD1 (phospholipase D1)
- PLA2G12A (phospholipase A2 group XIIA)
- ATP8B3 (ATPase phospholipid transporting 8B3)
- PLA2G3 (phospholipase A2 group III)
- ATP8B2 (ATPase phospholipid transporting 8B2)
- PLA2G4F (phospholipase A2 group IVF)
- MOGAT2 (monoacylglycerol O-acyltransferase 2)
- PLA2G4D (phospholipase A2 group IVD)
- ATP11B (ATPase phospholipid transporting 11B (putative))
- PITPNM2 (phosphatidylinositol transfer protein membrane associated 2)
- LPCAT2 (lysophosphatidylcholine acyltransferase 2)
- ARFGAP1 (ARF GTPase activating protein 1)
- ATP8A1 (ATPase phospholipid transporting 8A1)
- CHKA (choline kinase alpha)
- PCYT1A (phosphate cytidylyltransferase 1A, choline)
- ATP10B (ATPase phospholipid transporting 10B (putative))
- PLA2G10 (phospholipase A2 group X)
- PLA2G1B (phospholipase A2 group IB)
- PLD4 (phospholipase D family member 4)
- PLA2G4B (phospholipase A2 group IVB)
- PLSCR5 (phospholipid scramblase family member 5)
- BDH1 (3-hydroxybutyrate dehydrogenase 1)
- LRAT (lecithin retinol acyltransferase)
- PLA2G12B (phospholipase A2 group XIIB)
- PEMT (phosphatidylethanolamine N-methyltransferase)
- PLSCR1 (phospholipid scramblase 1)
